Organism: Rattus norvegicus
Source: Gene Ontology annotations
Aspect: molecular function
Evidence codes: IBA biological aspect of ancestor; IEA electronic annotation; ISO sequence orthology; ISS sequence or structural similarity

Genes annotated directly (3):
- Pycr3: enables, IEA; ISS; IBA; ISO
- Pycr1: enables, IEA; ISO
- Pycr2: enables, IEA; ISS; IBA; ISO

GO term: pyrroline-5-carboxylate reductase activity
Catalysis of the reaction: L-proline + NADP+ = 1-pyrroline-5-carboxylate + NADPH + H+.
Identifier: GO:0004735
Parent terms: is a oxidoreductase activity, acting on the CH-NH group of donors, NAD or NADP as acceptor
